Signature: Leukemia_Stam09_150genes_Figure6
Species: Homo sapiens
Database: GeneSigDB
Description: Table S8. Probe set IDs and descriptions  gene names  log-fold changes  and p-values corresponding to Fig. 6 
Tissue: Leukemia
Study organism: Human
Platform: affy_U133Plus2
Source paper: PMID 20032505, TableS81

Genes (103):
ABHD4, AC090699.1, ADAM23, ADARB1, AHCY, AREG, ATL1, BAG2, BEST3, BMI1, BTBD3, C1QBP, CACNA2D2, CACNA2D4, CARD11, CCNJ, CDHR3, CDKN2A, CFAP92, CLEC2B, CNKSR2, COBLL1, COL9A1, CPNE8, CSMD1,
CYB5R2, DHX33, DNAJC1, DNAJC5, DNTT, DTX3, FAM110C, FNBP1L, GNG11, GOLGA8B, GOLGA8IP, HMGA1, HOXA2, HOXA3, HOXA4, HOXA5, HOXB9, IFTAP, IGF1R, IGLC2, IGLL3P, IGLL5, IL12RB2, JAG1, JCHAIN,
KHDRBS3, KIF21B, KLF11, KLF8, LDHB, LHFPL6, LINC00173, LTK, MLLT3, MOCS2, MYC, NADK2, NEK6, NFATC4, NOP16, NPM1, NPM3, NUDT5, OCIAD2, PABPC4, PAK1IP1, PBX3, PIP4K2C, PLCB4, PLEKHG4B,
RAB11FIP4, REN, RPP40, RUBCNL, RUNX2, S100A16, SCN3A, SERPINE1, SH3PXD2A, SNORA74A, SNX30, SPON2, SUPT3H, SYNGR1, TBC1D16, TBL1X, TCF4, TFAP2C, TGFA, TMEM64, TMF1, TNFRSF14, TNFRSF18, TPD52L2, ZAP70,
ZBP1, ZNF101, ZNF521
